Curated gene-disease associations, DisGeNET
Organism: Homo sapiens
Each line gives the genes, then the name.

PTGS2 -> Bladder neck obstruction
BCR, AICDA -> Blast Phase
P2RY12 -> Bleeding Disorder Due To P2RY12 Defect
TBXA2R -> Bleeding Disorder due to Defective Thromboxane A2 Receptor
F5 -> Bleeding Disorder, East Texas Type
CDH1, CTNND1 -> Blepharo-cheilo-dontic syndrome
MED12 -> Blepharophimosis syndrome Ohdo type
FOXL2 -> Blepharophimosis syndrome type 1
FOXL2 -> Blepharophimosis, Ptosis, and Epicanthus Inversus Type II
ACTG1, ZNF462, PAX7 -> Blepharoptosis
DRD5 -> Blepharospasm
RPE65, LCA5, ATIC -> Blindness
RPE65, ATIC, LCA5 -> Blindness both eyes NOS (disorder)
ATIC, RPE65, LCA5 -> Blindness, Acquired
ATIC, RPE65, LCA5 -> Blindness, Hysterical
ATIC, RPE65, LCA5 -> Blindness, Legal
ATIC, RPE65, LCA5 -> Blindness, Monocular
ATIC, RPE65, LCA5 -> Blindness, Transient
IKBKG -> Bloch Sulzberger syndrome
MTHFR -> Blood Coagulation Disorders, Inherited
XK -> Blood group deletion syndrome
BLM, UNG -> Bloom Syndrome
TEK -> Blue rubber bleb nevus syndrome
SMAD4, BMPR1A -> Bmpr1a-Related Juvenile Polyposis
CRH, MEF2C, TRH -> Body Rocking
ASXL1, KLHL7 -> Bohring syndrome
PDGFA, PTH -> Bone Diseases, Endocrine
PLOD3 -> Bone Fragility with Contractures, Arterial Rupture, and Deafness
NQO2, TINF2, ABCC12 -> Bone Marrow Diseases
CSF3 -> Bone Marrow Neoplasms
TCN2 -> Bone marrow megaloblastic (finding)
MMP2 -> Bone necrosis
FLNB -> Boomerang dysplasia
PHF6 -> Borjeson-Forssman-Lehmann syndrome
HOXA1 -> Bosley-Salih-Alorainy Syndrome
RLBP1 -> Bothnia Retinal Dystrophy
EMG1 -> Bowen-Conradi syndrome
FOXL2 -> Bpes With Duane Retraction Syndrome
FOXL2 -> Bpes With Ovarian Failure
FOXL2 -> Bpes Without Ovarian Failure
